# anterograde axonal transport of neurotransmitter receptor complex

Organism: Sus scrofa
Source: Gene Ontology annotations
Aspect: biological process
Evidence codes: IEA electronic annotation

The directed movement of a neurotransmitter receptor complex along microtubules from the cell body toward the cell periphery in nerve cell axons.

Genes annotated directly (1):
- NETO1 (neuropilin and tolloid like 1): involved in, IEA

Identifier: GO:0140231
Parent terms: is a receptor localization to synapse; is a neurotransmitter receptor transport; is a anterograde axonal protein transport
